# PMC6997050-CAM4-9-1115-s001.docx-0-Table S1 Top 20 Consistently Up-Regulated mRNA In BxPC-3-GR Compared To BxPC-3 1

Organism: Homo sapiens
Source: Enrichr library Rummagene signatures
Set type: gene sets mined from supplementary tables of open-access papers
Resource: https://rummagene.com/

Labelled up (16):
STIM1, TRIM21, AGO4, TIMM10B, TRIM68, MCAM, TNFSF18, RRM1, RGL1, MAN1A1, PGM2L1, PRKAR2B, IL1R1, MUC4, TRIM34, MUC16

Study: PMC6997050
